H3K27ac_MCF-7_hg19_1 (part 2 of 3)
Homo sapiens, Harmonizome dataset ENCODE Histone Modification Site Profiles

Set type: histone modification site profile
Association: gene-histone modification site profile associations by modification of histone near gene in cell line
Measurement: histone DNA-binding by ChIP-seq

Genes, continued:
TP53I11, MAP4K3, RHBDF1, PNKP, EIF4A2, ENOSF1, H3C10, ARF4, C19orf12, SNORD78, FANCA, RARS2, MAPDA, MAN2A2, ITPRID2, RPS16, UEVLD, RRP15, H2AC14, CBLC, DDX31, CASP9, TOMM7, GABPB2, SETX,
DLST, CALM2, TMEM123, DLX4, ZNF622, NFYA, RAET1E, TFF3, NAA25, RPS6KB1, RPL18A, BROX, RBBP7, TRMO, ULK1, ATP6V1D, PDSS2, TNFRSF10B, SLC50A1, MRFAP1L1, MAPK9, PTPRG, EGR3, WDR87, MAP4K1,
TMEM51-AS1, UCKL1, CDC14A, ATP5F1E, LNPEP, ZNF664, LNP1, RAB17, SP3, ANXA3, UNC13D, ZNF165, DHX29, CYC1, NHSL1, TBX3, SLC39A1, SLC25A40, SYNGAP1, GALR2, CTDSPL2, GRHL2, ZNF160, HNRNPA1P10, RNPC3,
PIGW, WDR82, MOB2, RPL36, CFAP45, NUDT17, ATP5MF, RNF151, TSPYL1, SKP1, CKAP2, SLC35A5, B3GNT3, WHAMM, LASP1, CTPS2, ZNHIT6, NSUN3, SCAMP3, H2BC10, H2AC8, VPS37C, H3C7, CASP7, STXBP3,
HNRNPM, TMEM40, RPIA, SRD5A3, MEST, TXN, XYLT2, ZNHIT1, MTPAP, RABGGTB, CYB5D2, KLHL20, ERH, RIC8B, BLOC1S4, CASC3, IRF2BPL, DEDD2, LRRC37A3, PLIN2, ZBTB14, DDB2, BST2, TAF1, LINC00652,
RSRC2, ZNF449, TLE3, LMTK3, SF3B4, PARP6, ABHD11, ANTKMT, AHCYL1, PDE12, ZNF737, ARB2A, ABL1, ING3, AFG1L, XGY2, ANAPC7, GUCA2A, TANGO2, TAF4, DCLRE1A, VIM, ERCC4, HUWE1, FAM219B,
TMSB4X, RAD9A, CORO2B, BORCS6, PHPT1, LYPD6, SNORD49A, TMEM18, ZER1, FHIP2A, ARHGAP18, TRIQK, LINC01588, C19orf47, AGAP2, UBTF, ZNF248, IMMT, LOC283332, TTC39A, HOXC11, SLTM, ALG1L1P, PRR14L, FBXL12,
MRPS21, PRPF39, BORCS8-MEF2B, RALA, RNF2, B3GLCT, SDC1, SPINT1, BCDIN3D, ZNF829, HPD, EPB41L5, TCEAL1, FTX, SEC13, ZCWPW1, FAM76B, RC3H2, C17orf58, EEF1E1, POLM, BORCS5, AHNAK, EIF6, UQCC2,
ACTR8, RBX1, LOC100131655, SUSD6, MIR4442, LARP4, CLN3, G6PC3, NIBAN2, CAMKMT, RERG, PPID, EIF2B1, USP9X, THAP3, MIR4756, TRIM23, MSH3, ZNF614, CAPZA1, TRDMT1, CCDC51, IFT80, ZXDC, ATP9A,
C20orf144, NUP214, DCAF4, LOC644961, DDX59, EAPP, COL6A4P1, ITGB2, SNORD58B, MARS2, MFSD1, METTL13, DKC1, NUP35, SRSF6, POLA2, GAS2L1, EDN2, ALDH9A1, FUT8, ZNF815P, RPH3AL, GMPR2, AKAP13, TSNAXIP1,
PAXIP1, DENND2D, ADAMTS19, PAAF1, IFT52, NSMCE2, COPS9, FAF2, ABCA2, AQP3, E2F4, MRPL49, ESYT1, SNX2, TFB2M, DGUOK, ATAD2, DYRK2, H4C11, SYS1, HSPA9, SLC19A2, DNASE2, HNRNPA3, NDFIP1,
RPL23A, FAM86HP, IREB2, PLEKHA8, RIF1, GDPD3, TJP1, ATOX1, CBX2, CAD, WNT2B, RPL17-C18orf32, SEC14L1, RASGEF1B, G3BP1, TRA2A, LOC100505658, SMIM15, GORASP2, AKAP1, MCEE, FIRRM, TMEM168, CMBL, S100A2,
OSBPL10, KPTN, GHITM, SFXN4, C12orf60, MIR3661, BICRA, MRPS11, ARL2-SNX15, CS, RPS29, RASAL1, OGG1, RNF25, LSS, HERC4, FLNB, SNX13, DBP, ZNF408, SLC52A3, MTX3, TMEM237, IRF1, CRPPA,
RRAS, TRIP4, NAALADL2, RNH1, SPSB3, RPN2, SKIL, FBXO24, LYPD3, SDHAF2, GGA3, WSB2, ZNF444, SPATA17, APEX1, MIER1, CLCN3, OVCA2, RIC1, RCAN3AS, KIF2C, MBTD1, SNORA21, PRR11, MRPS34,
SCAND3, ARHGAP10, EXOC8, GNPNAT1, SNRNP35, G3BP2, TRAPPC2, ITGB4, HMBS, TLR5, C3orf38, ST7-AS1, HARBI1, CBR4, CXorf38, RTF2, TRIAP1, LAPTM4A, EPHB4, COX7A2L, S100A10, ARFGAP2, DNAH14, NPHP3, ARIH1,
CASTOR1, TENT2, SKIDA1, CITED2, FRK, ATM, RACGAP1, MON1B, PDCL, AGBL5, SMG8, ABCC1, ARMC5, IP6K1, LOC81691, DNAAF1, FSIP1, ADNP, TAF1A, COA1, TRAFD1, NDC1, SSBP2, HES1, PRUNE1,
FBXO9, QTRT2, WWP2, ZNF747, DEPDC5, RMI1, ARMC8, TELO2, SNORD46, DNAJB4, RPL3, SACK1G, UQCC3, AP4B1, LEPR, SNORD26, APOF, TENT5C, NECTIN1, BOK-AS1, SERINC4, MIR484, SCARB2, ANKIB1, RNF185,
TRIM46, SEMA4B, ASNS, GADD45A, NEK1, COX18, IBTK, APEH, PURB, RPS4X, DISP1, C8orf44, NRDE2, EXOC7, EEF1D, RBM26-AS1, ZNF345, SS18L1, RABGGTA, TMEM64, DDX6, CCDC77, EIF1B, DDX39B, GUK1,
EDN1, WDFY2, RMP64, SNORA74A, HSPH1, NTAQ1, IMP3, ZNF700, DHRS4-AS1, TAMM41, THAP2, CAV2, MAPK7, SIAH2, UBAC2, ROGDI, TXN2, BNIP1, PMVK, NGRN, RNFT2, MTREX, INKA2, COG8, BPGM,
NBPF15, UBE2Z, FRS2, DRC10, ZNF48, TAOK1, ZNF438, PRDX6, FBL, UFSP2, SLC27A3, CCDC59, MTX2, WWC2, ZNF223, TERC, CHURC1, EFNA3, MXRA8, AIMP2, TRMT44, PER2, ST20-AS1, TAF2, CEP85,
SPTSSB, ZNF585B, SMG5, ASL, LARP7, CEP20, STRA13, HOXC9, MTMR7, WDR75, TCP11L2, SLC61A1, PUF60, SNORD19, PSMB4, CBFA2T2, GOLPH3L, ORC3, FGF21, TP53, NDUFC2, ETFA, TMEM128, TTYH3, NCOA7,
SLC39A8, ZNF668, PHF21A, IL1RN, NECTIN2, ZNF431, TCF3, PIK3IP1, SIKE1, HIRA, QPRT, SNORD60, NCBP1, MTBP, MIR3913-1, URB1, TEN1-CDK3, TBPL1, TADA1, TSEN54, PHLDA1, RAB1B, MIGA1, CFL1, LITAF,
GLMN, SHISA9, CLCF1, DDX17, ATG101, ATRAID, RBBP4, FOCAD, NDUFB3, ZNF621, RPS23, ANKRD18B, IFIT5, CLDN3, NSUN4, SUDS3, HEXA-AS1, CATSPERE, FAM47E, GABARAP, CCT7, SLC7A5, DCAF5, PCID2, XPC,
LUC7L, SDSL, ITPA, FAM13B, WFS1, CDC42BPB, PRDX3, TMEM43, PHF14, DDIT3, THOC1, XPO1, CCDC71, GMPS, CEP97, GAR1, RPL15, CDK7, MYG1, ALOX12P2, SMDT1, ALKBH8, CKAP4, CEBPG, ZNRD2,
GALT, DKK1, CLMB, SNX6, CAMK2D, CCDC83, MPLKIP, WWC2-AS2, GBA1, ELF3, KNDC1, INTS4, FAM120A, MIR4492, MTG2, SNORD36A, CCT3, NUDT9, SOX4, CKS2, ZBTB35, SLC39A9, HSD11B1L, DIP2A, POC1B,
APC, ARID1A, SLC25A33, C2CD3, PAPOLA, DYNC2LI1, SUPT7L, USP3, FOSB, SMC3, UQCRFS1, GRN, PPP4R3A, RHBDD3, CBX5, IST1, MVP, ZDHHC7, TIMELESS, TYW1, THEM4, COL18A1, TBCB, AKT1, SSR3,
ST7, FRG1BP, MTPN, PSMA2, PLSCR1, GET3, TOP6BL, ZFX, NAGK, YTHDC1, LRFN4, EIF1AD, RPS19, RPL36A-HNRNPH2, ZNF425, ESF1, TMX2-CTNND1, YIPF2, STIM2, VMAC, RNPEPL1, POLR1D, RPL41, SRA1, ERC1,
SMG9, ZNF337, RWDD2B, LRRC8A, TTC28-AS1, TM2D2, VKORC1L1, PANK1, CCDC7, OTUD7B, PRPF38A, ACTN1, MIDEAS, VAMP8, IFT140, ARRDC4, SHBG, POLD4, PRDM10-DT, MSX2, AP3B1, LSM14B, AVPI1, DPH3, SAP18,
PIGF, LONRF2, CD302, ACTRT3, RNF43, PEX13, CRTC2, VRK3, PTRHD1, MR1, TMCO6, SWI5, LTBR, GORAB, KIF20B, PCCB, TIFA, LY6E, EXD1, DCAF13, MDH1, USP37, GTPBP10, SEPTIN5, JOSD2,
BRAT1, TBC1D17, ZBTB10, HSPE1, SLC25A44, HDHD2, RNF181, C20orf96, DYNLRB1, LCN12, PTP4A2, RPL35, GSTZ1, N4BP2, MRPS5, ANAPC10, RNF7, MYBBP1A, PPP2R3C, MIR4482, BTBD8, CYP51A1, ELMOD3, ANKRD40, PA2G4P4,
BLCAP, DNAJB1, NUP62, LSM3, RAB10, PTPRU, IQCH, PWWP2B, CUEDC2, UBE2D3, OSBPL2, RAI1, MYNN, LINC02913, ZNHIT2, ZNF598, PLCG1, TRIP11, MAU2, CISD3, CA12, PRC1, SMG7-AS1, PRDM10, CSAD,
NDUFB5, SMC4, SERTAD1, NDUFA1, GLCCI1, MEAK7, XRN2, CIRSR, PDCD11, SNRNP70, TBC1D2, C22orf46P, MIRLET7I, CC2D2B, RPL30, RNF207, ACBD4, COX15, MBNL1, HSPBAP1, RLIM, LRATD2, DESI1, MARCHF10, NCOR1,
ANP32B, PP14571, KIN, AARSD1, ANKRD50, DCAF17, NFKB1, TIMM10B, CDC50A, VAMP2, DNAAF10, HSF1, E2F6, MBD3, PCNX3, ASPSCR1, SREK1, TPI1P2, NADSYN1, DLAT, SCYL2, GANC, SELENOI, CNIH1, C19orf33,
WDR81, TJP2, OSTM1, CISD2, ZNF573, TENT5A, CRYZL1, ZNF296, TMEM138, RNF115, TPGS2, TRAPPC6B, GRSF1, ZCCHC8, NCOA6, WWTR1-AS1, KDM3A, GFRA1, DNAJC16, RXYLT1, EPS8L1, SETDB2, SLC67A1-AS, LOC100130264, ZNF777,
NGLY1, KAT6B, PIGL, PDSS1, MIR4725, MCM4, ROM1, CCNL1, RIT1, TFF1, NMNAT1, BTBD19, ANKRD36, CFAP90, MTA3, CNPPD1, NDUFA6, RHOQ, GPT2, A4GALT, TMEM94, FBXL17, ZNF417, FNBP1L, STAT2,
EHMT1, AGAP1, MARCHF9, SNHG6, COA4, TBL3, ATXN2L, TMEM209, STK4, SIX5, STAG3L4, DPM3, SFT2D1, MIR1538, KMT5B, CHTF8, NSD2, CTNNBIP1, NR2F2, C11orf58, UBE2K, THOC2, ZNF670-ZNF695, SEPHS2, COX17,
GSR, MIR2276, MOB1A, ABHD2, KRT80, CHMP5, CLCA2, TMEM143, TMTC3, SHTN1, ZBED5, KEAP1, FAM91A1, CEBPZ, RHPN2, TMEM134, ADRM1, B4GALT7, MPV17, GSTK1, PTPDC1, HENMT1, METTL26, GALK2, TMEM101,
SAP30, MAIP1, SLC39A14, ZDHHC18, MRGBP, TRUB2, GFER, RDH13, ISCU, NDUFS8, TSHZ1, CUEDC1, TIPARP-AS1, SLC25A36, OSBPL11, SUN2, PITPNB, LRRC40, LSM1, SEC16A, SNRNP40, FIGNL1, EIF2S3, MYH9, PON2,
SEPTIN7, MED12, PRKCE, NMD3, MBOAT7, PGRMC2, VPS26C, MIR200A, SF3B6, BLVRB, SLC25A21, MIR3122, EPS8L3, DIAPH1, IL27, TRAPPC6A, C12orf57, DBF4, SP140L, PHTF1, NAA38, GAMT, RASSF3, LINC01465, TLK2,
ZC3H7A, CT62, UBA2, ARHGEF12, DNAJA1, NR4A2, MARCHF5, TUG1, LOC100130987, METTL9, NIT2, MIR3190, SYT12, SNAR-E, XKR9, SLC6A6, RAP2B, CBR3, IMMP1L, BCAS1, ZC3H4, EML4, MED22, GAL3ST3, NME6,
LOC648987, DCP2, UNC45A, SRBD1, NKIRAS1, TRPM7, AKAP9, ARHGAP11B, PARP2, DANCR, UQCRB, CPPED1, METTL2A, SEMA3B, PVT1, CCNT1, KIAA1143, ZFP36, WDR12, SLC4A1AP, PTPRF, PLEKHA7, PLCB1, NT5C2, LAMB3,
ZNF627, OSGEPL1, STK38L, RAPGEFL1, CTBS, PAN2, ARHGAP5, C1orf53, TMEM79, ZNF213, HDGF, PREPL, SNORD25, GTPBP2, PPP1R15A, PET117, RIPK2, FRA10AC1, OPHN1, CBLL1, AK3, LOC100272217, CEMIP2, SAYSD1, ALAD,
NBR1, KIF18A, UGT2B15, ITGA5, SNORD15A, ARPC1A, RDX, PRELID1, NDUFS6, PATJ, MIR3134, MIR193B, TRMT112, SLC9D1, TTC17, RPL37, LOC374443, C5orf34, ZSCAN31, NUDT22, SWSAP1, ATG4B, FASTKD2, GADD45B, RNF4,
SECISBP2L, MIR3175, COQ8A, ACY1, LRRC61, CZIB, GLRX3, ACTG1, PDZD7, ATP5MC2, SLC25A51, VASP, ZNF207, C4orf36, PRR15L, DCLRE1B, INO80C, CTTN, DNAJC22, MIR3150A, ZXDB, RNF40, DYRK1B, MIR1282, IGSF9,
SNED1, CDC20, LOC100506804, PPP1R15B, MRPL3, SPNS1, UFD1, LRP6, PPIH, KLHL15, PRKRA, MIR4761, POLR2M, DKKL1, NBR2, FANCI, POGZ, MIR4795, DRC8, SLCO4A1, CDC34, TWSG1, TRIM13, AIMP1, TBL2,
WAC, DAP3, CACNA1H, GOLGA5, ZFHX3, RAD51AP1, LOC440700, SGSH, ATIC, FXR2, SERINC3, ACOX3, MIR4721, CLIP4, LAMC1, RAB3GAP1, CDCA3, KCNN4, TOM1, WWP1, LNX2, SFXN2, LINC00324, MORF4L1, CDH1,
SHB, CEP120, TEAD2, BLVRA, PMS1, GDF9, TNS2, SOS2, WBP1, FUZ, RNU11, RNF114, TDRD3, COMT, GATAD2B, FAM53C, NDUFB9, C1D, MIR4707, VSIG10, ZC3H6, DCAKD, CDC25B, KBTBD4, ULK3,
STYXL1, CCT6B, ANAPC16, ELL3, TRIO, KHDC4, HP1BP3, VCPKMT, SERAC1, TOMM70, DNAJC10, SCARNA6, ANAPC1, PPP2R5E, SLC35B1, PEF1, FZD7, TMEM248, HID1, NPTN, BAZ1B, DYNLT4, PHYKPL, SPEN-AS1, EVPL,
NOA1, RGS19, MRPL35, ZC3H15, PFDN4, H2BC26, SLC75A1, GBE1, SMTN, SLFN5, SPRTN, FANCD2, HBP1, CCNT2, METTL6, HSF2BP, CAV1, ORC4, CEP135, NECAB1, RNF6, TAX1BP3, YWHAZ, IDE, GPR137B,
PSMD7, CNOT11, MIR3153, CCDC47, B3GALNT1, SREBF1, BRAP, NCSTN, OGFOD2, AOPEP, ALDH3A2, APEX2, BLOC1S2, RNF32-DT, BCAP31, CCND1, IER5, CAB39L, STK10, LRPPRC, TRA2B, SFXN3, BRAF, GET1, GTF3C6,
NVL, PPP1R21, NELFB, UVSSA, MIR345, WDR18, PTDSS1, MTHFR, RNF103, EPN2, IL6ST, COBL, SLIRP, WDR59, MAF1, RNASEK-C17orf49, EXOC4, ZNF615, IMPA2, DNAJB12, RPS25, LACTB2, NIT1, CLDND2, MIR3199-2,
DNAAF19, ADGRF4, KIF20A, CDK16, YTHDF3, ASB3, BAG3, ANKRD2, BRCC3, DNAI4, ZNF706, AIP, CCNK, UBXN7, FZD6, ATF7, TOP3A, LIN54, RHOB, S100A4, PIAS3, CHKA, ARF6, PLEKHG3, RBM10,
CGRRF1, MARK2, RGMB, GATA6, SMIM13, ABHD17B, HOMEZ, PSMD12, TRERF1, RSL24D1, UQCRC1, CAMLG, LOC100507053, MIR4472-2, HEXIM1, RPP14, EPM2A, TMEM183A, ACIN1, GNG5, ZBTB6, ZNF75A, MPZL3, AAMDC, MIR3913-2,
ATG4C, FANCL, CDC123, BTF3L4, GTF2H3, ZNF823, SCAMP2, CDKN2AIP, LINC00467, PLA2G2F, HMGN5, NOL8, TATDN2, ZNF740, SERPINA1, EPS15L1, PSMD8, KPNB1, N4BP2L2, SCRN1, APOM, PI4KB, MIR4449, SLC33A2, RAD18,
RAB2B, ZKSCAN1, BCL10, HOXB7, HOXC4, POLR1C, ZBTB40, HEMK1, LAMC2, DCAF12, GAN, ZNF703, LSM7, ATL2, MPST, SPIDR, OCIAD2, MSMB, AMZ2, SGMS2, MXRA5, GPNMB, TMEM192, MCTS1, USP32,
HNRNPC, CDK17, PHGDH, NDUFA13, CLK1, C1orf56, SMIM19, NUMA1, TMF1, ZNF524, HACL1, ARFRP1, MIR3926-2, NAF1, ATG13, SART3, H2BC11, CPSF6, SNORD29, RBM12, ANXA11, GOLGA4, TMEM238, MIR22, PPIC,
TM2D1, UBN2, KAT5, SPATA33, PHOSPHO2, TMED2, SNORD48, DMAC2, BCAP29, TMED5, C8G, RBCK1, ZCCHC10, C6orf62, KRT23, VCF1, DUSP16, DUSP7, MIR4258, CAPN13, COG3, COX16, RPL7A, DCPH1, ADAM17,
SCAF4, NF2, PERP, ACAP3, SNORD36B, FAM227B, CAT, TFG, IMP4, TBC1D31, PPP1R12A, PRSS23, ARHGAP1, CRKL, LINS1, PLA2G6, BACC1, ZNF24, NDUFA9, PRP4K, DNAJC17, PUSL1, YY1, CRIP2, MIR4522,
ADK, ERF, DISP3, UBQLN4, TARS1, TRMT11, SLMAP, RTN4RL1, PPP1R3B, RRM2B, LSM4, LIAS, NME7, TMED10, TRUB1, HDAC7, GPR176, SAFB, MRPS14, SNORA71D, RPL37A, BCL2L2-PABPN1, C1orf52, RPRD2, PGR,
RHOC, RNF149, H2AC12, RPL19, MFSD8, ZNF630, MIR3189, LOC100506713, UBTD2, AP4S1, LOXL4, TAF11, VDR, CNIH4, CDC37, H3P6, THBS3, SACK1B, MBOAT1, NOP58, SLC20A2, SLC39A13, HERPUD2, GCN1, KCNMB4,
PRDM15, PPP1R35, ITPKC, PAPSS2, PRPF40A, MIR4634, MYO6, HELLS, BORCS7, MTMR6, COPB1, AURKAIP1, COX5A, ARL1, AGO2, AMACR, LINC00339, MARCHF6, LARS1, ARNT2, KDM6A, FCHSD2, KIF21A, PRRT1, TMEM102,
ZNF570, AGPAT1, HIKESHI, SRRM1, NOP16, ORMDL1, ZNF253, SLC25A29, HMGN1, HMGN4, FADD, SENP2, LINC01011, KAT6A, SLURP1, HSCB, UBE2G1, MAGED2, CHCHD3, SLC30A6, DYNC2I2, ZNRF2, LRRC23, WDR73, MEIS1,
ZYG11A, PKMYT1, SUGT1, PPP6R3, HARS1, RSRC1, SIN3A, RNF19A, POMP, LOC113230, UQCRC2, POLR1A, ADM, FEN1, TTC1, OLMALINC, MGMT, ATP5MC3, COG5, DDOST, DICER1, SLC20A1, DNMBP, SNX17, RPL35A,
ABCA12, ARRDC2, HDDC3, NARF, MPV17L2, ATF1, SRC, RPE, PIK3R2, BMP2K, ACBD3, CETN3, CDC42EP4, OPA1, FUCA2, LAMA5, DYRK1A, RAB3GAP2, TBX6, DHTKD1, DCAF7, C2CD4D, UROS, ETF1, ZNF260,
ABHD14B, RAB5A, MIR4521, SNORD58A, NCKAP1, GADD45G, SETD7, PLPP3, CEP290, CENPA, RDH14, PRRC2C, TFDP2, RGL2, PAGR1, NT5C3A, DBI, EPCAM, TLCD1, S100A7, MIR3178, NDUFC1, RBAK, MIR4757, ANKRD13A,
PTPN23, SLC9A7, ANO10, LLGL2, MRM2, RFESD, MT2A, BCL2L2, NFYC, HEATR6, QSER1, ANKHD1, ARID5B, NSUN2, STAMBP, SCGB1D2, BCAS3, ZCRB1, NKTR, RAB14, TPRA1, UFSP1, EYA3, LRRC27, CLDN9,
POP1, PSMB7, MAP1LC3B2, CTTNBP2NL, SLITRK6, CNOT4, LENG8, SNHG7, SYPL1, ZNF205, SZRD1, CMPK1, NDUFAF5, TTLL12, TMSB10, TOMM5, SLC16A6, INTS2, THAP11, CAPN1, SESN1, ERV3-1, EIF4EBP1, MYO9A, IFT25,
DIPK2A, PJA2, TSC22D2, SLC7A1, BAGE, NFATC4, ZNF574, NCAPG, TBC1D23, ZNF576, PLCXD1, SPATA24, LYSMD1, VWA1, ANKRD22, PANK3, BMPR1A, EEIG2, PPIL4, COMMD3-BMI1, CD276, LRSAM1, MPZL2, RBBP8NL, CMYA5,
GABPB1-IT1, SUV39H2, ADCY1, BRMS1, ALG2, FARSB, SUCLG1, RPL21, UCP2, ERAP1, TFAP4, RCHY1, CD46, ZNF786, NRBP1, H6PD, SKAP2, ZDHHC12, COA8, LOC100507564, SAMD12, LSM5, HOXC6, SRCAP, AP1S2,
RO60, PRR13, ANAPC13, OARD1, MRPL51, S100A11, RPL5, LOC100132111, RFXANK, MIR4257, MUC1, IFITM1, AFF1, LXN, BDNF-AS, ZDHHC3, LOH12CR2, TDRD12, ABCG1, VIRMA, AVL9, REV1, BOLA1, PPFIA1, LOC100289511,
RAB5B, DVL3, CCDC14, SYF2, MIR4734, SPSB2, DYNLT2, PIP4K2C, GALNT10, WNT4, SEPTIN9, MIR135A2, MICU2, ORMDL2, ARF5, UVRAG, GPD2, RAB21, MPPE1, PSMA3, NIPAL1, NIPBL, PLEKHJ1, FANCM, TRMT61A,
LINC01547, SPATA2, H4C2, RANBP10, CDS1, TIMM29, MIR4530, VPS18, CDC42SE2, FAM120AOS, RBPJ, PNPLA7, RCC1, RPS19BP1, CCT6A2P, ARF1, WDR26, OSTF1, METTL15, HS1BP3, BCL7C, INAVA, EAF2, BICDL3P, PSAP,
TRAP1, PROSER2, GRK2, PIK3R3, DNAJC30, CLASP2, WASHC5, TRIM4, ZNF616, SPATA2L, TMEM184B, C19orf48P, SEC23IP, ID2, FTL, SETD5, RING1, MRPL46, NAA50, DDX23, RNF11, PGLYRP2, LOC100506207, ARHGEF19, SP100,
TIRAP, SDHB, RPL28, DNAJA2, HMGXB3, KCNK1, FLJ42351, MGST2, ERCC6L2, SH3BP2, LOC100130417, RAB13, MTHFS, SDR9C7, BCCIP, MIR4792, PTS, NAP1L4, TSC22D1, DYNC1I2, MIR203B, LAS1L, PLAC1, MIRLET7E, ZBED11,
AGTRAP, SNHG4, ENSA, TTLL3, ABCC11, SYS1-DBNDD2, ESPNP, DDX50, HSP90B1, DSCC1, TUBA1A, LINC02870, SCAMP1, ZNF33B, IFT88, OSTC, POFUT1, EIF2B5, WDPCP, RPP38, APP, OTUD4, APOBEC3H, HIVEP3, SLC26A1,
PURA, PLOD3, SULF2, SNHG8, ONECUT1, NUDT13, ACTB, SLC38A1, ARMC9, HNRNPH3, LCMT2, TACO1, CDIN1, SF3B2, KBTBD7, TM9SF4, TCEA1, STAM, RCC2, CPLANE2, NDUFA11, YWHAE, HSPA4, NUDT6, MED28,
BCKDHA, TRIR, FOS, MIR4470, MICOS13, S100A14, GPD1L, SEPSECS, TRAPPC12, TMT1A, DPH6, SYNCRIP, MIR4698, RALY, PDCD2, SPATS2L, PLA2G12A, ZNF629, CCDC15, FAM171B, ZFYVE26, NUDT1, XIAP, COX20, RIDA,
ZNF200, TRNAU1AP, PPCDC, TMEM216, H2AC19, EEF1AKMT2, GNRHR2, MAML3, PTPMT1, ZNF652, IFT70B, FOXP1, MIR23A, NTPCR, KLHL12, RBM5, STAM2, DYNLL1, PARPBP, KRABD5, POP4, RMI2, USPL1, TSEN34, C2CD2,
KHNYN, MRPL36, LOC100270804, SEPTIN2, BBS1, SAR1B, ESD, HMG20A, ACSS3, NSD1, SFN, TTC32, KAZALD1, PPIA, TCAF1, KIAA0513, PSMC2, PRPF3, NXNL2, INTS9, VDAC1, NUBP1, ZSCAN22, GLYR1, ZNF516,
H2AC6, PNN, TRIM16L, MTTP, B3GALT6, NQO1, MIR3649, HDGFL3, APIP, ABI2, TEKT4P2, MED6, CPNE1, EIF2AK1, MIR423, UCHL5, ZNF639, SDF4, H3C8, KTN1, ADO, SEPHS1, RBAK-RBAKDN, REEP4, RPLP1,
MAPKAPK2, ZNF346, ATRIP, RETREG2, DDX20, KRT8P41, CLSTN1, ARHGAP19, CYB561D1, TMEM219, RPL31, TUBE1, SMYD3, MRPL53, PPCS, HEXA, MYB, ETV3, UGDH, PTGR2, CEP170, ZNF646, ZNF785, CCDC32, ANKRA2,
PRTG, UBE2D2, ZNF708, GTF3C2, SERINC1, SIGIRR, ITGA2, DNAAF2, LEO1, CWC22, SUN1, SAFB2, DPM1, ZDHHC20, RGP1, MYC, FANCF, UBE2H, SNX33, NDUFB4, AQP11, ZNF148, NEK7, UBN1, HSPB1,
DDI2, TNRC18, CREB3L4, EMC7, NADK2, CDK5, TRADD, CASK, PIGC, PPP1CA, MAPKAPK5, ZNF226, SLC30A7, TRIM37, SNORD42B, PIH1D1, MIR1307, WDR24, CEP57, KMT2D, MBNL2, TPX2, ATP1A1-AS1, RPL29, MRFAP1,
PGLS, DHX34, OXSR1, PTPN13, ANAPC2, CAPRIN1, NOD1, SNORD19B, GTF3C5, ZNF592, ACLY, DOK7, PANK2, TSN, TIA1, TP53I3, MIR148A, FBXO5, CDC42EP1, PEAK1, CEBPD, HMGCR, FBXO4, LRP10, RAB33B,
RBM4, LARP1, H4C4, KLF5, CTSD, KLHL21, CFAP298, MACROD1, DHRS1, BTG1, DHPS, CDIPT, SNX11, RCCD1, STK3, SNORD55, PHKG2, GTF2F1, RAB27B, IFITM3, DAAM1, RFX1, GGCT, BPNT1, PNPO,
LPP-AS2, RHBDD2, SLC3A2, RAB2A, POF1B, ZC3H11A, HECTD1, TMA16, UBLCP1, RAB8A, OIP5-AS1, SH3GL1, PIM3, TXNIP, BRPF1, OMA1, HEBP2, VPS54, NXT1, MRPL15, RALB, RNF41, RPL36AL, CLTC, FBXO31,
HDAC4, GTPBP8, KDM8, PYGO2, SLC25A32, H2BC12, MOCS2, SMC2, DRAP1, KIFBP, MIR4784, KIAA0586, DUSP14, MIR3678, LINC00482, IPO13, FLAD1, SMCHD1, ABCF3, KCTD18, MRPL48, LYPLA1, IP6K2, POLQ, SCNM1,
EEF1AKMT1, DDB1, IDUA, HIVEP1, SMC1A, ZNF394, DIS3L, MBOAT2, EIF3H, LRRC42, BLNK, ELP5, CLK4, ARID3A, URB1-DT, TRAPPC13, CEP95, INHBA, DNAJA3, ACADVL, CEP250, HES4, PKM, HOXA4, TAF6,
ITSN1, HAUS2, ATP5MG, TLE1, HECTD2, TOR1AIP1, USP22, MRPL33, DLG1, NCDN, HINT2, RSAD1, H2AC13, ATP11B, NAIF1, DLG2, USP47, LOC643339, SHISA5, CHP1, DRAM2, RBM28, SH3RF2, HTRA2, RPL13,
KLHDC7A, ACTR3C, MIR1252, MARS1, H4C12, NACC2, RBM12B, ANKMY2, ACTMAP, SUCLG2, E2F7, OXA1L, CNTROB, PGM2, METTL16, CTC1, RAN, AURKA, ATP6V1A, PTBP3, ALG3, GALNT2, SMIM26, PRKAB2, H2AC4,
KRT15, USP24, BBS10, CDH3, ACTR1B, GALNT4, KBTBD2, RBM3, STRN3, MIR193A, DTX3L, LOC100499489, RFFL, SRP19, MIR4505, IVNS1ABP, USP36, SLEAR, RPS27, SNRPD1, COX6A1, TMEM179B, RNASEL, NUDCD1, RPS27L
